# response to light intensity

Organism: Homo sapiens
Source: Harmonizome dataset GO Biological Process Annotations 2015
Set type: biological process

Any process that results in a change in state or activity of a cell or an organism (in terms of movement, secretion, enzyme production, gene expression, etc.) as a result of a light intensity stimulus. (Gene Ontology, GO_0009642)

Genes (7):
BDNF, GNAT1, GNAT2, HMGCS1, PRPH2, RDH13, SLC24A1

Link: http://amigo.geneontology.org/amigo/term/GO:0009642
